# A 2524440

Organism: Homo sapiens
Source: Probes & Drugs

Targets (5):
- CCNC (cyclin C): biochemical pActivity 8.09
- CDK8 (cyclin dependent kinase 8): biochemical pActivity 8.09
- ICAM1 (intercellular adhesion molecule 1): cellular pActivity 7.82
- SELE (selectin E): cellular pActivity 7.7
- VCAM1 (vascular cell adhesion molecule 1): cellular pActivity 6.93
